Organism: Homo sapiens
Source: ChEA3 tissue library, retina
Content: genes co-expressed with the factor in samples of this tissue

Co-expressed genes (300):
IL15, TRIM22, KCNK6, MECOM, SUMF1, DGKA, CTSC, IL1RAP, PHEX, MR1, ADI1, BLK, A1BG, ST8SIA6, FBXL18, DNAJC10, NUPR1, CNIH3, CLN8, TRABD2A, GCKR, B4GALT4, RAD51D, MTAP, STARD8,
PTGR1, MILR1, SP110, MCFD2, ELOC, RPL39L, ROS1, APOL6, PMM2, IFI44L, IFIT2, FLI1, NADSYN1, TFPI, PLEKHM1P1, RILPL2, LPIN1, CNR2, TNFRSF9, WTIP, MOSPD2, TESPA1, SLC25A45, OR2A9P, EFCAB5,
PSMB9, ALPK1, SFT2D2, CYP2C9, P2RX4, CALHM5, MCOLN2, GAB3, TRPM8, SLFN12L, RP11-526A4.1, C16orf54, SPTLC3, HHLA1, MORC4, GABRP, RP11-455G16.1, SIRPB1, MTND5P32, ORAI2, SSX2, CFAP107, SLC19A4P, C4orf36, MUC17,
MAB21L3, OLA1P3, AL138479.3, OR4A14P, RXYLT1, INO80C, ADGRF1, DUSP11, TBC1D8B, SFTPB, MS4A2, HTN3, MYORG, CASP10, CACNG8, LDHAL6CP, RP11-128B16.5, PCSK7, FLT3LG, GRAMD4P3, NPB, HTN1, MTND5P13, MTCO3P13, AL356289.1,
ANKRD26P1, RP11-1217F2.17, AKR1B15, SULT1B1, TCAF2, UTS2B, AC008072.1, CYP4F8, PATE4, DNAH3, BMS1P8, CHST12, LIMS3, ARMC10, ARHGAP22, KCNV1, MUC3A, SHC4, PRKCH, PTPRC, ANKRD20A19P, FCAR, RP11-749H20.3, TMC7, NECTIN4-AS1,
CYP4F11, CD3G, ACSM2A, GYG2P1, SKINT1L, TPTE2P2, CTD-2311M21.2, SCIN, FOXL2NB, EPPIN, GADL1, KIR3DX1, IQCF3, SULT2A1, AC008565.1, ANKRD30B, RHOH, ADGRE1, CCDC125, CD1A, C5AR1, PPIAL4G, RP11-307A17.2, TCF23, CCDC169,
RP11-9J18.1, KCNE4, OR7E94P, ARHGAP15, BORCS8, LPAL2, HPSE, TMEM182, TNIP3, AC073065.3, ANKRD20A8P, FCRL5, MS4A10, GBP4, SLC16A7, C4BPB, CYSLTR1, REXO1L1P, ANXA13, HYKK, TMEM212, RP11-159F24.2, NAALADL2, VWA3B, KLRD1,
MTND6P19, GLIPR1L2, HRG, MTCYBP18, DYNAP, SLAMF6, CYB5R5, RP11-566K19.12, AC079753.4, MLKL, WHAMMP3, CAPSL, SLC38A6, CIITA, RNASE4, TLR10, SMR3A, ZNF774, TAC4, LINC00680, SLC52A1, MTND5P35, OR2T27, SPC25, MOBP,
MOCS3, CCL3, SMG9, CD84, SLC9A4, SPN, ATXN3, MTND4LP30, MYLK3, POTEC, AP005901.1, SLC18A1, KCNJ15, CFAP299, KCNMB1, USHBP1, BMS1P17, ZNF670-ZNF695, MTND6P14, MAB21L4, AP3B1, RP11-167N24.3, SCGB3A2, ACSM2B, GNRHR2,
XAF1, CTC-281F24.3, CCDC122, LINC02898, ANKRD13C-DT, CLEC4E, CHP2, GPR82, HLA-L, ADGRF2P, SPINK1, CPN2, SLC35D4, ABO, SLC11A1, FAAP24, MTND1P15, FBXO15, CYP2B7P, VSIG1, MTCO1P51, APOL4, TMCO5B, CA5A, WHAMMP2,
AC004980.9, SLC27A5, PRDM7, ASTN2, NEDD4, BTBD19, TMPRSS11BNL, SMIM31, TMEM45A, PRND, HTRA4, PLA2G2D, ABCC9, SAMHD1, HNRNPA1P54, IDO2, OLR1, C13orf42, ANKLE1, EPS15P1, ATP5F1AP10, FBXO24, SPATA33, ATP10B, ALOX12P2,
CEACAM8, MTCO3P7, NPAP1, TRIM38, TSLIG3C, MTRFR, C8orf34, RP11-153M7.3, APELA, RP11-402K9.1, FAM47E, MTCO1P46, ZNF556, LILRB4, CLEC2B, GYPA, ATP9B, MOGAT3, LCLAT1, HELB, GOLGA2P11, FCGR2B, LMNTD1, CFAP54, RP11-74M13.4

Transcription factor: SP100 (SP100 nuclear body protein)
